# P-type sodium:potassium-exchanging transporter activity (GO:0005391)

Organism: Homo sapiens
Source: miEAA, GO Annotations indirect mature

microRNAs (62):
- hsa-miR-3187-3p
- hsa-miR-6826-3p
- hsa-miR-197-3p
- hsa-miR-4768-5p
- hsa-miR-6845-3p
- hsa-miR-384
- hsa-miR-329-3p
- hsa-miR-10a-5p
- hsa-miR-1911-3p
- hsa-miR-942-5p
- hsa-miR-155-3p
- hsa-miR-4286
- hsa-miR-411-5p
- hsa-miR-6753-5p
- hsa-miR-4524a-3p
- hsa-miR-3685
- hsa-miR-6875-3p
- hsa-miR-4435
- hsa-miR-6833-3p
- hsa-miR-548s
- hsa-miR-23b-3p
- hsa-miR-196a-5p
- hsa-miR-3155b
- hsa-miR-1289
- hsa-miR-3160-5p
- hsa-miR-6873-3p
- hsa-miR-93-3p
- hsa-miR-4746-3p
- hsa-let-7b-5p
- hsa-miR-181a-2-3p
- hsa-miR-1281
- hsa-miR-122-5p
- hsa-miR-484
- hsa-miR-4714-3p
- hsa-miR-4701-5p
- hsa-miR-5003-5p
- hsa-miR-4778-3p
- hsa-miR-6832-5p
- hsa-miR-4755-3p
- hsa-miR-4781-3p
- hsa-miR-193b-3p
- hsa-miR-1250-5p
- hsa-miR-3124-3p
- hsa-miR-99a-5p
- hsa-miR-340-5p
- hsa-miR-26b-5p
- hsa-miR-6823-5p
- hsa-miR-18a-5p
- hsa-miR-100-5p
- hsa-miR-92a-3p
- hsa-miR-30d-5p
- hsa-miR-3155a
- hsa-miR-8485
- hsa-miR-26a-5p
- hsa-miR-4716-5p
- hsa-miR-4524b-3p
- hsa-miR-588
- hsa-miR-7110-3p
- hsa-miR-6817-3p
- hsa-miR-362-3p
- hsa-miR-320a-3p
- hsa-miR-6795-3p
